GO term: sno(s)RNA-containing ribonucleoprotein complex
Species: Candida tropicalis MYA-3404
Database: Gene Ontology annotations
Description: A ribonucleoprotein complex that contains an RNA molecule of the snoRNA family and associated proteins. Many are involved in a step of processing of rRNA molecules: cleavage, 2'-O-methylation, or pseudouridylation, but other RNA types can be targets as well. The majority fall into one of two classes, box C/D type or box H/ACA type, which are conserved across eukaryotes and archaea. Other members include the telomerase RNA and the ribonuclease MRP RNA.
Identifier: GO:0005732
Parent terms: is a ribonucleoprotein complex
Child terms with annotated genes: ribonuclease MRP complex (1); box H/ACA RNP complex (1)
Aspect: cellular component
Evidence codes: IEA electronic annotation

Genes annotated directly (1):
- SMX4 (U4/U6-U5 snRNP complex subunit): part of, IEA

Further genes annotated to more specific terms (2):
- GAR1 (H/ACA snoRNP pseudouridylase subunit)
- POP4 (RNase P/RNase MRP complex subunit)
